9-Methoxyellipticine
Homo sapiens, DSigDB

Evidence: PubChem bioassay activity

Targets (41):
- FEN1 (flap structure-specific endonuclease 1): Potency 2.8184 uM
- UBE2M (ubiquitin conjugating enzyme E2 M)
- EIF4G1 (eukaryotic translation initiation factor 4 gamma 1)
- APAF1 (apoptotic peptidase activating factor 1)
- MAPT (microtubule associated protein tau): Potency 3.5481 uM
- TDP1 (tyrosyl-DNA phosphodiesterase 1): Potency 0.2593 uM; Potency 0.92 uM
- NFE2L2 (NFE2 like bZIP transcription factor 2): Potency 2.5929 uM; Potency 8.1995 uM
- NLRP1 (NLR family pyrin domain containing 1)
- MDM2 (MDM2 proto-oncogene)
- MCL1 (MCL1 apoptosis regulator, BCL2 family member): IC50 54.0 uM
- PPP1CA (protein phosphatase 1 catalytic subunit alpha)
- MC4R (melanocortin 4 receptor)
- MBD2 (methyl-CpG binding domain protein 2)
- RACGAP1 (Rac GTPase activating protein 1): IC50 28.76 uM
- MDM4 (MDM4 regulator of p53)
- POLI (DNA polymerase iota): Potency 3.5481 uM; Potency 7.5193 uM
- MEN1 (menin 1): Potency 89.0627 uM
- PTGER2 (prostaglandin E receptor 2)
- KMT2A (lysine methyltransferase 2A): Potency 89.0627 uM
- KLF5 (KLF transcription factor 5)
- CASP1 (caspase 1)
- NR5A1 (nuclear receptor subfamily 5 group A member 1)
- JAK2 (Janus kinase 2)
- EHMT2 (euchromatic histone lysine methyltransferase 2): Potency 39.8107 uM
- MITF (melanocyte inducing transcription factor)
- NR5A2 (nuclear receptor subfamily 5 group A member 2)
- NCF1 (neutrophil cytosolic factor 1): Absolute IC50 1.78 uM
- IL1B (interleukin 1 beta)
- NAE1 (NEDD8 activating enzyme E1 subunit 1)
- IDH1 (isocitrate dehydrogenase (NADP(+)) 1): Potency 23.1093 uM
- MAP4K2 (mitogen-activated protein kinase kinase kinase kinase 2)
- SMAD3 (SMAD family member 3): Potency 2.3109 uM; Potency 2.5929 uM; Potency 3.5481 uM
- POLB (DNA polymerase beta): Potency 1.2589 uM
- SMARCA2 (SWI/SNF related BAF chromatin remodeling complex subunit ATPase 2): EC50 3.381 uM
- UHRF1 (ubiquitin like with PHD and ring finger domains 1)
- NLRP3 (NLR family pyrin domain containing 3)
- CFTR (CF transmembrane conductance regulator)
- RAD51 (RAD51 recombinase): Mean IC50 24.71 uM; Mean IC50 26.82 uM
- RAD52 (RAD52 DNA repair protein): AC50_uM 11.12 uM
- PRNP (prion protein (Kanno blood group))
- POLK (DNA polymerase kappa): Potency 50.1187 uM
